Transcription factor: ZNF549 (zinc finger protein 549)
Species: Homo sapiens
Database: ChEA3 tissue library, circulatory
Content: genes co-expressed with the factor in samples of this tissue

Co-expressed genes (300):
CECR7 ZNF44 CAPS2 SHPRH ZNF814 ZNF587B CCDC30 KIAA0825 STK33 AC024560.3 KANSL1L GOLGA2P5 ZNF441 ZNF655 ZNF439 ZNF529 ZNF283 ZNF154 TIGD1 ERVW-1 HLA-L NF1 CCDC125 TTC34 CYB5R4
C4BPB IGFL4 OLA1P3 ZNF670-ZNF695 ACOT11 CTD-2554C21.2 FAM47E ZNF788P MTO1 ALMS1 GADL1 CHP2 VNN3P AKR1B15 RP11-453N18.1 MKLN1 TEX9 ZNF808 THADA SHC4 UNC80 ZNF347 FGGY ZNF780B DPY19L2P2
KIAA2012 KCNB1 USP45 ICA1L GALR1 DELEC1 NBEAL1 ZNF551 TRPM7 ZNF233 ADH4 AC008072.1 MYSM1 POLR1HASP CCDC83 ZNF562 AP3B2 SPEF2 CCDC171 RP11-9J18.1 ARHGAP5 CCDC148 ZNF615 WHAMMP3 KMT2C
ZNF445 BCLAF3 DYNAP MON2 SMG1 CDKL5 TSEN2 GPATCH2L FGF13 ZNF91 ASH1L SMAD2 EFCAB13 B4GALNT2 TMEM229B PRDM5 SMG1P3 RP11-504P24.3 MARK3 RABGAP1L RP11-308D16.2 ZNF141 INPP4B VPS13B CCDC91
ZNF37A LINC02898 ZNF160 ANKRD20A19P HELB ADGB ARID2 SYNE1 ZNF470 MAGI2 RP11-646I6.3 ZNF621 ZBTB37 GTF2IP7 NFX1 C8orf34 RDH16 SERPINA10 GABPB2 ZNF605 BRWD1 ZNF546 VPS13D BMS1P1 NXNL2
AL023806.1 MYO9A SLC13A4 ZNF429 PTGR2 PFKFB2 SETMAR RASEF GOLGA2P11 ZNF844 TRAPPC3L CTD-2311M21.2 UTS2B RP11-124L9.2 GPR155 UBR3 PCNX4 FER UBN2 ZNF225 TMC2 COA1 ZNF548 PPM1A TPH2
ZNF471 CBLB CYB5R5 WHAMMP2 ZNF667 ZNF736 FBXL4 S100PBP ZNF264 NCOA2 USP34 SNX13 HIPK3 PDXDC2P ZNF440 MUC20 LINC00680 ZNF776 CFL1P1 DDHD1 ZNF37BP KLRD1 MAK ZNF638 CPLANE1
SULT1C5P ABHD12B ZNF782 NOTCH2NLA ACSM2A PTAR1 RP11-22B10.3 EFCAB5 AGO3 CHRM5 RAB3IP RP11-484L7.2 EPPIN WTIP FAM135A RP11-203I2.2 PPP5D1P UNC13C SLC6A20 CEP350 TMEM116 CERS6 ZNF780A DST OXNAD1
DNAJC24 POU5F2 JAK2 RALGAPA1 SPATA6L LHFPL5 PLEKHA5 CFAP69 N4BP2L2 PTPN3 LECT2 ANKLE1 STK3 GLB1L3 RASAL2 CCDC7 DYRK2 EFCAB6 ARHGEF9 ASB4 OR2A9P KLF8 NPAP1 PGBD2 PCCA
IL1RAP ABAT HEMK2 ZNF586 ATG10 BRAF BCAS3 DGKG MTRFR MLYCD DMTF1 LNPEP PCNX1 PCDHA4 CLHC1 RP11-33B1.1 AKAP13 CLN5 FAM151B C2orf81 RP11-455G16.1 AACSP1 PARGP1 CCDC122 LASP1NB
BEST3 NPIPB4 RP11-274B21.1 MPPED2 PDE4DIP INO80D SLC2A11 ZNF106 INTS6 ASAH1 PUS7L PPP2R2B WDR7 CFLAR TBL1XR1 ATXN7 RGSL1 RP11-124L9.1 FAM135B LRRTM2 CLASP2 SNX18P3 HAPSTR1 RBAK TAS2R64P
SYNE2 FSD1L CCDC144BP WDFY2 MBD5 PDE7A CARINH CHD9 PFN1P2 TBC1D32 RP11-701H24.9 CHRNA2 CLK4 OTULIN ZDHHC17 ZMYM6 ZNF235 CLOCK SPAG9 LYST USP15 PDE6A BMPR1A MLH3 FNTA
